dentin dysplasia type II
Mus musculus, Alliance of Genome Resources disease annotations

A dentin dysplasia characterized by primary teeth with discoloration and obliteration of the pulp chamber, and secondary teeth with normal coloration, pulps shaped like thistles or tubes, and ovoid pulp stones that has material basis in heterozygous mutation in the DSPP gene on chromosome 4q22.

Identifier: DOID:0070707
Synonyms: coronal dentin dysplasia; DD-II; dentin dysplasia, Shields type 2; dentin dysplasia, Shields type II; dentin dysplasia, type 2; DENTIN DYSPLASIA, TYPE II
Parent terms: is a autosomal dominant disease; is a dental pulp calcification; is a dentin dysplasia
Evidence codes: IEA electronic annotation

Associated genes (1):
- Dspp (dentin sialophosphoprotein): implicated via orthology, IEA based on DSPP (Hsa)
